positive regulation of RNA biosynthetic process
Homo sapiens, Harmonizome dataset GO Biological Process Annotations 2023

Any process that activates or increases the frequency, rate or extent of RNA biosynthetic process. (Gene Ontology, GO_1902680)

Link: http://amigo.geneontology.org/amigo/term/GO_1902680
Set type: biological process
Association: gene-biological process associations from curated gene annotations
Measurement: association by literature curation

Genes (10):
NMD3, GINS1, GINS2, TOP2A, GINS4, ZMIZ1, TOP2B, PRIM2, GINS3, IL1B
